Compound: NVP-BSK805
Species: Homo sapiens
Database: Probes & Drugs

Targets (5):
- JAK2 (Janus kinase 2): biochemical pActivity 9.24
- JAK3 (Janus kinase 3): biochemical pActivity 6.97
- JAK1 (Janus kinase 1): biochemical pActivity 7.01
- ABL1 (ABL proto-oncogene 1, non-receptor tyrosine kinase): biochemical pActivity 7.1
- TYK2 (tyrosine kinase 2): biochemical pActivity 7.2
